Organism: Homo sapiens
Source: miEAA, miRWalk GO mature

microRNAs (16):
hsa-miR-132-3p, hsa-miR-138-5p, hsa-miR-935, hsa-miR-125a-5p, hsa-miR-375-3p, hsa-miR-124-3p, hsa-miR-103a-3p, hsa-miR-218-5p, hsa-miR-302a-3p, hsa-miR-335-5p, hsa-miR-615-3p, hsa-miR-142-3p, hsa-miR-101-3p, hsa-miR-16-5p, hsa-miR-125b-5p, hsa-miR-877-5p

microRNA set: GO0001972 retinoic acid binding
